positive regulation of adaptive immune memory response
Mus musculus, Gene Ontology annotations

Any process that activates or increases the frequency, rate or extent of adaptive immune memory response.

Identifier: GO:1905676
Synonyms: up regulation of adaptive immune memory response; up-regulation of adaptive immune memory response; upregulation of adaptive immune memory response
Parent terms: is a positive regulation of adaptive immune response; is a regulation of adaptive immune memory response
Regulates: positively regulates adaptive immune memory response
Aspect: biological process
Evidence codes: IEA electronic annotation; ISO sequence orthology

Genes annotated directly (1):
- Cd81 (CD81 antigen): involved in, IEA; ISO
